snRNA transcription by RNA polymerase III
Saccharomyces cerevisiae S288C, Gene Ontology annotations

The synthesis of small nuclear RNA (snRNA) from a DNA template by RNA Polymerase III (Pol III), originating at a Pol III promoter.

Identifier: GO:0042796
Synonyms: snRNA transcription from Pol III promoter; snRNA transcription from RNA polymerase III promoter
Parent terms: is a transcription by RNA polymerase III; is a snRNA transcription
Aspect: biological process
Evidence codes: IBA biological aspect of ancestor

Genes annotated directly (1):
- RET1 (DNA-directed RNA polymerase III core subunit RET1): involved in, IBA
